# DNA translocase activity

Organism: Homo sapiens
Source: Gene Ontology annotations
Aspect: molecular function
Evidence codes: IBA biological aspect of ancestor; IDA direct assay

Generation of movement along a single- or double-stranded DNA molecule, driven by ATP hydrolysis.

Genes annotated directly (5):
- ERCC6L (ERCC excision repair 6 like DNA helicase): enables, IDA PMID:23973328; IBA
- FBH1 (F-box DNA helicase 1): enables, IDA PMID:24108124
- HLTF (helicase like transcription factor): enables, IDA PMID:19948885; IDA PMID:21795603; IDA PMID:26051180
- RAD54B (RAD54 homolog B): enables, IDA PMID:16428451; IBA
- RAD54L (RAD54 like): enables, IBA

Identifier: GO:0015616
Parent terms: is a ATP-dependent activity, acting on DNA
